c-di-GMP signaling
Homo sapiens, Gene Ontology annotations

Any process that mediates the transfer of information from one cell to another using c-di-GMP as the signal.

Identifier: GO:0061939
Synonyms: 3',5'-cyclic di-GMP signaling; cyclic di-(3':5')-guanosine monophosphate signaling; cyclic di-GMP signaling; cyclic diguanylate signaling
Parent terms: is a cell-cell signaling
Aspect: biological process
Evidence codes: IEA electronic annotation

Genes annotated directly (2):
- NPPC (natriuretic peptide C): involved in, IEA
- NPR2 (natriuretic peptide receptor 2): involved in, IEA
